Gene list: purine ribonucleotide biosynthetic process
Species: Homo sapiens
Database: Harmonizome dataset GO Biological Process Annotations 2023
Description: The chemical reactions and pathways resulting in the formation of a purine ribonucleotide, a compound consisting of ribonucleoside (a purine base linked to a ribose sugar) esterified with a phosphate group at either the 3' or 5'-hydroxyl group of the sugar. (Gene Ontology, GO_0009152)
Link: http://amigo.geneontology.org/amigo/term/GO_0009152
Set type: biological process
Association: gene-biological process associations from curated gene annotations
Measurement: association by literature curation

Genes (56):
AMPD3 NPPA ADCY1 GART ADCY8 ATP5F1B PANK3 PPCS PPCDC ADCY9 ADCY4 PANK1 SLC25A13 PANK4 ADCY10 TGFB1 GUCY1A1 ADCY5 NUDT2 ATIC GUCY1B1 IMPDH1 IMPDH2 NPR2 NPPB
NPPC ADCY7 ADCY3 ADCY6 ADCY2 ACOT7 ADSS1 AMPD2 ACAT1 PRKAG2 SLC25A16 GUCY2C PAPSS2 PAPSS1 ADSS2 PAICS GUCY2D ATP5F1C COASY GMPS ATP5F1A AMPD1 DCAKD ADSL GUCY2F
AK5 PFAS ALDOA NPR1 PANK2 ATP5PO
